# Butyrophilin (BTN) family interactions

Organism: Rattus norvegicus
Source: Reactome, Enrichment Map gene sets
Note: members projected from human orthologs

Genes (7):
- Btn1a1 (butyrophilin, subfamily 1, member A1)
- Btn2a2 (butyrophilin, subfamily 2, member A2)
- Btnl2 (butyrophilin-like 2)
- Btnl9 (butyrophilin-like 9)
- Cd209a (CD209a molecule)
- Ppl (periplakin)
- Xdh (xanthine dehydrogenase)

Identifier: 10186729
